microRNA set: CAMSAP1
Species: Homo sapiens
Database: miEAA, NPInter precursor

microRNAs (1):
- hsa-mir-206
